Transcription factor: Pcgf1 (polycomb group ring finger 1)
Organism: Mus musculus
Source: TFLink, small- and large-scale evidence (part 2 of 2)

Targets, continued:
Maskbp3 Mast1 Mast4 Mat2b Matcap1 Matk Matn1 Matn4 Mau2 Mb21d2 Mbd2 Mbd5 Mbd6 Mbnl2 Mboat7 Mbp Mbtd1 Mbtps1 Mcam Mcf2l Mcidas Mcm6 Mcoln2 Mcrip1 Mcub
Mdfi Mdfic Mdga1 Mdga2 Mdh2 Meaf6 Mecom Med12l Med13 Med13l Med21 Med26 Med31 Med8 Med9 Mef2a Mef2c Megf10 Megf11 Megf6 Megf9 Mei4 Meig1 Meioc Meis1
Meis2 Meis3 Memo1 Mepce Mesd Mesp1 Mesp2 Mest Met Metap1d Metrnl Mettl1 Mettl17 Mettl23 Mex3b Mex3d Mfap5 Mfsd11 Mfsd2a Mfsd6 Mgarp Mgat1 Mgat2 Mgat3 Mgat4a
Mgat4b Mgll Mgme1 Mia2 Mia3 Mical1 Mical2 Mideas Midn Mief2 Mien1 Mier1 Mier2 Mier3 Mindy1 Mindy2 Mindy3 Mis12 Mis18a Mis18bp1 Misp3 Mixl1 Mkks Mks1 Mkx
Mlh1 Mlkl Mllt1 Mllt11 Mllt3 Mlycd Mmgt2 Mmp14 Mmp15 Mmp23 Mmp24 Mmp28 Mmp9 Mms19 Mnmip1 Mns1 Mnt Mnx1 Mob1a Mocos Mocs1 Mocs3 Morc2a Morc2b Morc4
Mov10 Mpc1 Mpc2 Mphosph6 Mplkip Mpnd Mpo Mpp2 Mpp3 Mpped1 Mpped2 Mprip Mpzl2 Mras Mrc2 Mrgbp Mri1 Mrm1 Mroh5 Mroh6 Mroh8 Mrpl12 Mrpl14 Mrpl2 Mrpl20
Mrpl33 Mrpl41 Mrpl43 Mrpl48 Mrpl52 Mrpl53 Mrpl58 Mrpl9 Mrps10 Mrps18c Mrps23 Mrps24 Mrps25 Mrps27 Mrps35 Mrps7 Mrrf Msantd3 Msc Msh5 Msi1 Msi2 Msl1 Msx3 Mt-Cyb
Mt2 Mta2 Mtarc2 Mtch1 Mtcl1 Mtcl2 Mtco1 Mtdh Mtfp1 Mtfr2 Mthfd2l Mtmr2 Mtnap1 Mtnd1 Mtnd2 Mtnd5 Mtnd6 Mtr Mtss1 Mtus1 Mtus2 Mtx1 Mtx2 Mvb12b Mxd3
Mxi1 Mxra8 Myadml2 Myb Myc Mycn Myd88 Myef2 Myg1 Myh10 Myh11 Myh7b Myl3 Myo10 Myo15a Myo15b Myo18a Myo19 Myo1c Myo5a Myo5b Myo5c Myo6 Myocd Mypop
Myrip N4bp2 N4bp2l1 N4bp2l2 N4bp3 Naa35 Nab2 Nacc2 Nadk2 Nadsyn1 Nagk Naglu Nags Nalf1 Nalf2 Napepld Nat8f1 Nat8l Natd1 Nav1 Nav2 Nav3 Nbea Nbeal2 Nbl1
Ncapd2 Ncaph Ncbp3 Nceh1 Ncf1 Nckap1 Ncmap Ncoa2 Ncoa6 Ncr1 Ncs1 Ndrg1 Ndrg4 Ndufa13 Ndufa3 Ndufaf3 Ndufb5 Ndufb8 Ndufc1 Ndufs2 Nebl Nectin1 Nectin3 Nedd4 Nedd8
Nedd9 Nefh Nefl Negr1 Nek8 Nek9 Nelfb Nell1 Nell2 Nemp1 Neu1 Neu2 Neurl1a Neurl1b Neurl2 Neurl4 Neurod1 Neurog1 Nexn Nf1 Nf2 Nfatc2 Nfatc3 Nfe2l2 Nfic
Nfil3 Nfix Nfkb1 Nfkb2 Nfkbid Nfkbie Nfkbil1 Nfkbiz Nfs1 Nfu1 Ngdn Nhlrc3 Niban3 Nicol1 Nid2 Nim1k Nin Ninj1 Nipal3 Nipal4 Nisch Nit1 Nkain3 Nkain4 Nkapd1
Nkd1 Nktr Nkx1-1 Nkx2-1 Nkx2-2 Nkx2-3 Nkx2-9 Nkx3-1 Nkx6-1 Nkx6-2 Nle1 Nlgn2 Nlk Nlrp6 Nme2 Nme3 Nme4 Nmi Nmnat2 Nmrk1 Nmu Noc2l Noc4l Nod1 Nog
Nol4 Nol4l Nop14 Nop2 Nos1 Nos1ap Notch4 Notum Nova1 Noxo1 Npas1 Npas2 Npc1 Npdc1 Npffr1 Nphp4 Nphs2 Npnt Nppc Npr1 Npr2 Nprl3 Nptx1 Npw Npy
Npy2r Nr1h2 Nr1i3 Nr2c2 Nr2e1 Nr2f1 Nr2f2 Nr2f6 Nr3c2 Nr4a1 Nr4a2 Nr4a3 Nr5a1 Nr5a2 Nradd Nrbp2 Nrg2 Nrg3 Nrip1 Nrip3 Nrk Nrn1 Nrp1 Nrp2 Nrsn2
Nrxn1 Nrxn2 Nsd1 Nsd2 Nsd3 Nsg1 Nsmaf Nsmce1 Nsun2 Nsun6 Nsun7 Nt5c Nt5c1a Nt5c2 Nt5c3b Nt5e Ntf5 Nthl1 Ntm Ntmt1 Ntn1 Ntn3 Ntn4 Ntng2 Ntrk2
Ntrk3 Ntsr1 Nuak1 Nuak2 Nudcd2 Nudt17 Nudt18 Nudt19 Nudt21 Nudt22 Nudt3 Nudt8 Nufip2 Nup133 Nup155 Nup62cl Nup85 Nup88 Nupr2 Nxn Nxph1 Nxph2 Nxph4 Nyap1 Oaf
Oasl1 Oat Obsl1 Ociad1 Ociad2 Ogdh Ogfod1 Ogfod2 Ogfr Olfml2b Olig1 Onecut3 Opcml Oplah Oprd1 Optc Or11m3 Osbpl10 Osbpl1a Osbpl2 Osbpl5 Osbpl6 Osbpl7 Oser1 Osmr
Osr2 Ostm1 Otop1 Otp Otub1 Otub2 Otud7a Otulin Otulinl Otx1 Ovol1 Ovol2 Oxct2a Oxct2b Oxld1 Oxr1 Oxtr P2rx2 P2rx5 P2ry2 P3h1 P3h2 P3h3 P3h4 P4ha2
P4hb P4htm Pacsin1 Pacsin3 Pafah1b1 Pafah1b3 Paip1 Pak6 Pakap Palm3 Pals2 Pam Pank1 Panx1 Panx2 Papola Paqr5 Paqr6 Paqr9 Pard3 Pard3b Pard6a Pard6b Parp11 Parp12
Parp14 Parp3 Parp4 Parp9 Parva Parvb Pate2 Patz1 Pax1 Pax2 Pax3 Pax5 Pax6 Pax7 Pax8 Pax9 Paxbp1 Paxx Pbld1 Pbld2 Pbx3 Pbx4 Pcdh1 Pcdh10 Pcdh15
Pcdh18 Pcdh19 Pcdh7 Pcdh9 Pcdha11 Pcdha5 Pcdhac2 Pcdhb13 Pcdhga9 Pcdhgc4 Pced1a Pcgf1 Pcgf2 Pcgf6 Pcid2 Pcm1 Pcmt1 Pcmtd1 Pcna Pcolce Pcp4l1 Pcsk4 Pcsk5 Pcsk6 Pcsk7
Pcyox1 Pcyox1l Pcyt1a Pdcd5 Pde10a Pde11a Pde1b Pde3b Pde4a Pde4d Pde4dip Pde5a Pde7a Pde8a Pde8b Pdf Pdgfa Pdgfb Pdgfc Pdgfra Pdia3 Pdik1l Pdk1 Pdlim2 Pdlim7
Pdpn Pdss1 Pdxk Pdxp Pdzd2 Pdzd7 Pdzd8 Pdzrn3 Pear1 Pebp1 Peds1 Peli1 Peli2 Pelo Pemt Penk Per1 Per2 Perp Pex11b Pex11g Pex13 Pfdn2 Pfdn4 Pfkfb2
Pfkfb3 Pfn1 Pfn2 Pfn3 Pgap2 Pgbd5 Pgd Pgls Pgm3 Pgr Phactr3 Phactr4 Phax Phb2 Phc2 Pheta2 Phf12 Phf13 Phf19 Phf2 Phf21a Phf21b Phf23 Phf24 Phf7
Phf8 Phlda1 Phlda3 Phldb1 Phldb3 Phospho1 Phospho2 Phox2a Phpt1 Phtf1 Phyhip Phyhipl Phykpl Pi4ka Pianp Pias2 Pias3 Pierce2 Piezo1 Piezo2 Pigg Pigl Pigp Pigw Pigz
Pih1d2 Pik3ap1 Pik3c2a Pik3c2b Pik3cd Pik3r1 Pik3r3 Pim3 Pimreg Pip4k2a Pip5k1b Pip5kl1 Pirt Pitpnm1 Pitpnm2 Pitpnm3 Pitx1 Pitx2 Pitx3 Pja2 Pjvk Pkd1 Pkd2 Pkd2l2 Pkdcc
Pkn3 Pknox2 Pkp1 Pkp3 Pkp4 Pla2g12a Pla2g4e Pla2g7 Plaat5 Plag1 Plagl1 Plb1 Plcb1 Plcb2 Plcd1 Plcd3 Plce1 Plch1 Plch2 Plcl2 Plcxd1 Pld1 Pld2 Plec Plekha2
Plekha4 Plekha7 Plekhb2 Plekhd1 Plekhg2 Plekhg3 Plekhg4 Plekhg5 Plekhh1 Plekhh2 Plekhh3 Plekhm2 Plekhm3 Plekho1 Plin2 Plk2 Plk5 Plod1 Plod2 Plod3 Plpp6 Plppr1 Plppr2 Plppr3 Plppr4
Pls1 Plscr1 Pltp Plxdc2 Plxna1 Plxna2 Plxna4 Plxnb1 Plxnc1 Plxnd1 Pm20d2 Pmepa1 Pmm2 Pmp22 Pms2 Pnma2 Pnmt Pno1 Pnpla2 Pnpla7 Pnpo Pnrc1 Poc1a Podn Podxl
Podxl2 Pofut2 Pogk Poglut2 Poglut3 Pola2 Pold3 Polg Polg2 Polk Polm Polr1d Polr1e Polr1g Polr2b Polr2f Polr2h Polr2i Polr2l Polr2m Polr3c Polr3d Polr3g Pom121 Pom121l2
Pomgnt1 Pop5 Popdc3 Pot1a Pou2af3 Pou2f2 Pou3f1 Pou3f2 Pou4f2 Pou4f3 Pou6f1 Ppara Ppargc1b Ppfia1 Ppfia2 Ppfia3 Ppfibp1 Ppia Ppic Ppig Ppl Ppm1a Ppm1d Ppm1e Ppp1cc
Ppp1r12b Ppp1r13b Ppp1r13l Ppp1r14b Ppp1r15a Ppp1r1b Ppp1r26 Ppp1r27 Ppp1r35 Ppp1r3c Ppp1r3d Ppp1r3e Ppp1r9a Ppp1r9b Ppp2r2b Ppp2r2c Ppp2r5e Ppp3cc Ppp4r1 Ppp4r2 Ppp4r3b Ppt2 Ppwd1 Pradc1 Prag1
Prcd Prcp Prdm1 Prdm11 Prdm12 Prdm13 Prdm14 Prdm15 Prdm16 Prdm6 Prdx6 Prelid3a Prex1 Prickle2 Prickle4 Prim2 Primpol Prkag2 Prkag3 Prkar1a Prkar1b Prkar2b Prkca Prkcb Prkce
Prkcg Prkch Prkcq Prkcz Prkd2 Prkd3 Prkg1 Prkg2 Prlhr Prmt2 Prmt7 Prob1 Proc Procr Prodh Prok2 Prokr1 Prom2 Proser1 Prox1 Prpf40b Prph Prr12 Prr15 Prr18
Prr23a2 Prr3 Prr36 Prrt1 Prrt1b Prrt4 Prrx2 Prss12 Prss16 Prss23 Prss32 Prss36 Prss40 Prtn3 Psat1 Psd2 Psd3 Psg25 Psma4 Psma7 Psma8 Psmb8 Psmb9 Psmc2 Psmd4
Psmd5 Psmd9 Psme3 Psme3ip1 Psme4 Psmg2 Pstpip2 Ptbp2 Ptbp3 Ptcd2 Ptch1 Ptch2 Ptchd1 Ptchd4 Ptdss2 Pten Ptf1a Ptger4 Ptges2 Ptges3l Ptgr3 Ptgs2 Pth1r Pth2r Ptms
Ptov1 Ptpdc1 Ptpn12 Ptpn13 Ptpn14 Ptpn18 Ptpn3 Ptpn4 Ptpn5 Ptpn6 Ptpra Ptprb Ptprd Ptprn Ptprt Ptprz1 Ptrh2 Pura Purg Pus10 Pusl1 Pvalb Pwwp2b Pxdc1 Pxn
Pygl Pygo1 Pyroxd1 Pyy Qdpr Qki Qng1 Qrfpr Qrich1 Qsox1 Qtgal Qtman Rab11a Rab11fip2 Rab11fip3 Rab11fip4 Rab12 Rab15 Rab21 Rab31 Rab33a Rab34 Rab35 Rab37 Rab3d
Rab40b Rab6b Rac3 Rack1 Rad18 Rad50 Rad51ap2 Rad51c Rad52 Rad9b Radx Raet1e Raf1 Rai1 Rai14 Ralbp1 Ralgps2 Ramp2 Ran Ranbp1 Ranbp10 Rap1gap Rap1gap2 Rap1gds1 Rapgef2
Rapgef3 Rapgefl1 Rara Rarb Rarg Rasa1 Rasa2 Rasa3 Rasa4 Rasal3 Rasd1 Rasd2 Rasef Rasgef1a Rasgef1b Rasgrf1 Rasgrf2 Rasgrp1 Rasgrp2 Rasl10a Rasl10b Rasl11a Rasl11b Rasl2-9 Rassf1
Rassf2 Rassf5 Raver2 Rb1 Rbbp8 Rbfox3 Rbl2 Rbm15b Rbm18 Rbm20 Rbm25 Rbm38 Rbm39 Rbm43 Rbm46 Rbm47 Rbms1 Rbp4 Rbpj Rbpms2 Rbsn Rbx1 Rcbtb1 Rcbtb2 Rccd1
Rcn3 Rcor1 Rcor2 Rcsd1 Rdm1 Reck Recql Reep4 Rela Rell2 Reln Relt Rem1 Repin1 Rest Ret Retreg1 Retreg2 Retreg3 Rev1 Rexo2 Rfc1 Rffl Rfk Rfx8
Rfxap Rgl1 Rgl2 Rgl3 Rgma Rgp1 Rgs10 Rgs11 Rgs12 Rgs17 Rgs19 Rgs2 Rgs20 Rgs22 Rgs3 Rgs6 Rgs7 Rgs9 Rhbdf1 Rhbdl3 Rhcg Rhd Rheb Rhebl1 Rhob
Rhobtb1 Rhog Rhpn1 Rhpn2 Ribc2 Ric8a Ric8b Rigi Rimkla Rimklb Rims1 Rims2 Rims4 Rin3 Ring1 Riok2 Riok3 Ripk1 Ripk4 Ripor2 Ripply3 Rita1 Rmnd1 Rmnd5a Rnase4
Rnaseh2a Rnaseh2b Rnaseh2c Rnd1 Rnf115 Rnf121 Rnf128 Rnf13 Rnf130 Rnf138rt1 Rnf139 Rnf144b Rnf145 Rnf152 Rnf157 Rnf170 Rnf182 Rnf19b Rnf207 Rnf208 Rnf214 Rnf215 Rnf217 Rnf220 Rnf227
Rnf32 Rnf38 Rnf39 Rnf4 Rnf44 Rnmt Robo2 Rock1 Rom1 Romo1 Ror2 Rora Rorb Rp9 Rpa1 Rpa3 Rpain Rpf2 Rpl12 Rpl15 Rpl23 Rpl26 Rpl27 Rpl3 Rpl36a
Rpn2 Rpp25 Rpp25l Rprd2 Rprml Rps19 Rps23 Rps27l Rps5 Rps6ka4 Rps8 Rptor Rpusd4 Rragb Rragd Rreb1 Rrm2 Rrp1b Rrp9 Rsad1 Rsbn1l Rsph3b Rspo1 Rspo4 Rsu1
Rtkn Rtl5 Rtn1 Rtn4 Rtn4r Rtn4rl1 Rtn4rl2 Rtp2 Rufy1 Rufy2 Rufy4 Rundc1 Rundc3a Rundc3b Runx2 Runx3 Rusc1 Rusc2 Rusf1 Ruvbl2 Rxfp3 Rxra Rxrb Rybp S100a6
S1pr3 Sack1f Safb2 Sall3 Sall4 Samd13 Samd14 Samd15 Samd4 Samd5 Samd8 Samhd1 Sap30l Sarm1 Sart3 Sat1 Satb1 Satb2 Sav1 Sbf2 Sbk1 Scaf11 Scarb1 Scarb2 Scd1
Sclt1 Scn1b Scn4b Scn5a Scn8a Scn9a Scnn1a Sco1 Scp2 Scrt1 Scrt2 Sctr Scube1 Scube2 Scube3 Sdc1 Sdc2 Sdc4 Sde2 Sdf4 Sdhaf2 Sdk2 Sec11c Sec22c Sec24a
Sec61a1 Sel1l3 Selenof Selenot Sema3f Sema4b Sema4c Sema5b Sema6a Sema6d Sema7a Senp5 Senp6 Sephs1 Sephs2 Septin10 Septin2 Septin3 Septin4 Septin8 Septin9 Sergef Serinc5 Serp2 Serpinb6a
Serpine2 Sertad2 Sertad4 Sertm1 Setbp1 Setd1b Setd2 Setd7 Sez6 Sez6l Sf3b3 Sfi1 Sfmbt1 Sfmbt2 Sfrp1 Sfrp2 Sfrp5 Sft2d2 Sfxn2 Sfxn3 Sfxn5 Sgcd Sgce Sgip1 Sgk1
Sgk3 Sgms1 Sgo2b Sgpl1 Sgpp2 Sgsh Sgsm2 Sgtb Sh2b3 Sh2d3c Sh2d5 Sh3bp1 Sh3d19 Sh3gl2 Sh3pxd2b Sh3rf3 Shank1 Shank3 Shb Shc2 Shc3 Shc4 She Shf Shisa3
Shisa4 Shisa5 Shisa6 Shisa7 Shisa8 Shisa9 Shisal2a Shisal2b Shkbp1 Shld2 Shmt1 Shox2 Shroom3 Shtn1 Sidt1 Sigirr Sigmar1 Sil1 Sim1 Sim2 Sinhcaf Sipa1l1 Sipa1l3 Siral2 Sirpa
Sirt1 Sirt4 Six1 Six2 Ski Skic2 Skor1 Skp1 Slain1 Slain2 Slc11a2 Slc12a4 Slc12a6 Slc15a1 Slc16a11 Slc16a14 Slc16a3 Slc16a5 Slc16a6 Slc16a9 Slc18a3 Slc18b1 Slc19a1 Slc1a1 Slc1a2
Slc1a3 Slc1a4 Slc1a6 Slc20a1 Slc22a15 Slc22a21 Slc22a23 Slc22a4 Slc23a4 Slc24a2 Slc24a4 Slc25a1 Slc25a19 Slc25a35 Slc25a39 Slc25a4 Slc25a40 Slc25a46 Slc25a51 Slc26a10 Slc26a11 Slc26a2 Slc26a5 Slc26a8 Slc27a2
Slc27a3 Slc29a2 Slc2a10 Slc2a3 Slc2a4 Slc2a8 Slc30a1 Slc30a2 Slc30a3 Slc32a1 Slc33a1 Slc35a4 Slc35a5 Slc35b4 Slc35c1 Slc35d1 Slc35d3 Slc35e2 Slc35f2 Slc35f3 Slc35h1 Slc37a1 Slc37a4 Slc38a3 Slc38a6
Slc39a6 Slc39a7 Slc39a8 Slc40a1 Slc41a1 Slc41a2 Slc43a1 Slc43a2 Slc45a4 Slc47a2 Slc49a4 Slc4a11 Slc4a2 Slc4a3 Slc4a4 Slc50a1 Slc52a2 Slc5a1 Slc5a6 Slc5a8 Slc60a1 Slc61a1 Slc66a1 Slc66a2 Slc66a3
Slc68a2 Slc6a11 Slc6a16 Slc6a17 Slc6a2 Slc6a3 Slc6a4 Slc6a5 Slc6a6 Slc6a7 Slc75a1 Slc7a10 Slc7a2 Slc7a4 Slc7a6 Slc7a6os Slc8b1 Slc9a2 Slc9a3 Slc9a5 Slc9d1 Slco2a1 Slco3a1 Slco5a1 Slit1
Slit2 Slitrk3 Slitrk4 Slk Slmap Sltm Slx4ip Smad3 Smad4 Smad6 Smad7 Smad9 Smarcc2 Smarcd2 Smarcd3 Smc1b Smco2 Smdt1 Smg1 Smg5 Smim14 Smim29 Smim7 Smoc2 Smok2a
Smox Smpd1 Smpd5 Smpdl3b Sms Smurf2 Snai3 Snap23 Snap47 Sncaip Sncb Snd1 Snhg16 Snip1 Snrnp200 Snrnp25 Snrnp40 Snrpd3 Snrpg Sntb1 Sntb2 Sntg1 Snx13 Snx15 Snx19
Snx21 Snx25 Snx3 Snx31 Snx33 Snx5 Snx7 Snx8 Sobp Socs1 Socs2 Socs5 Socs7 Son Sorcs2 Sorcs3 Sorl1 Sort1 Sos1 Sos2 Sowahb Sowahc Sowahd Sox13 Sox14
Sox17 Sox30 Sox5 Sox6 Sox7 Sox8 Sox9 Sp140l2 Sp2 Sp5 Sp6 Sp9 Spag4 Spag6 Spag7 Spart Spast Spata18 Spata22 Spata3 Spata31e2 Spata32 Spata33 Spata6l Spats2l
Spc25 Spcs3 Spdye4b Speg Spesp1 Spg7 Sphk1 Sphkap Spin1 Spink2 Spint1 Spint2 Spmip6 Spmip8 Spock1 Spock2 Spon1 Spop Sppl3 Spred1 Sprn Sprtn Spry4 Spryd3 Spryd7
Spsb1 Spsb2 Spsb4 Sptan1 Sptb Sptbn1 Sptbn4 Sptssb Src Srcap Srd5a1 Srd5a2 Srd5a3 Srgap1 Srgap2 Srgap3 Srgn Srm Srms Srp68 Srpra Srrd Srrm2 Srrm4 Srsf1
Srsf11 Srsf2 Srsf3 Srsf6 Srsf9 Ssbp2 Ssbp3 Ssbp4 Ssh2 Ssh3 Sstr2 Sstr4 Ssx2ip St3gal3 St6gal1 St6gal2 St6galnac2 St6galnac4 St6galnac6 St8sia1 St8sia2 St8sia3 St8sia4 St8sia5 St8sia6
Stac2 Stag3 Stam2 Stambp Stard10 Stard3 Stard6 Stard7 Stat5a Stat5b Stat6 Stau2 Stbd1 Stc2 Steap2 Steap3 Stim1 Stip1 Stk10 Stk11 Stk25 Stk31 Stk32c Stk33 Stk39
Stkld1 Stmn1 Stpg1 Stpg2 Strbp Strip2 Stx11 Stx16 Stx1b Stx3 Stx4a Stxbp5 Sugct Sulf1 Sulf2 Sult4a1 Sun3 Supt20 Supt4a Supt5 Surf4 Susd4 Susd5 Suz12 Sv2b
Sv2c Svil Sycp2 Syk Syn2 Syn3 Sync Syncrip Syndig1 Syne1 Syne2 Syngr3 Synj2 Synj2bp Synpo Sypl1 Sypl2 Sys1 Syt12 Syt14 Syt15 Syt2 Syt5 Syt6 Syt7
Szt2 T Tacc3 Taco1 Tada1 Tada2b Tada3 Taf15 Taf4 Taf6l Tafa3 Tagln2 Tal1 Taldo1 Tanc1 Tanc2 Taok1 Tap1 Tap2 Tapbp Tapt1 Tarbp2 Tasor Tatdn2 Tax1bp1
Tax1bp3 Tbc1d1 Tbc1d10b Tbc1d16 Tbc1d22a Tbc1d24 Tbc1d31 Tbc1d4 Tbc1d8 Tbc1d9 Tbca Tbcb Tbcd Tbkbp1 Tbl1xr1 Tbpl1 Tbr1 Tbrg4 Tbx1 Tbx18 Tbx2 Tbx3 Tbx4 Tcea2 Tcea3
Tcerg1l Tcf12 Tcf15 Tcf24 Tcf7 Tcf7l2 Tcp11l1 Tctn3 Tdp2 Tdrd3 Tdrd5 Tdrd6 Tdrd7 Tead3 Tec Tecpr1 Tedc1 Teddm2 Tef Tekt1 Telo2 Ten1 Tenm2 Tenm3 Tenm4
Tent4a Tent5a Tesc Tesk1 Tet2 Tet3 Tex14 Tex22 Tex264 Tex30 Tfam Tfap2c Tfap4 Tfb2m Tfeb Tfr2 Tfrc Tgfa Tgfb1 Tgfb2 Tgfb3 Tgfbi Tgfbr1 Tgfbr3l Tgif2
Tha1 Thbd Thbs1 Thbs3 Them4 Them7 Thg1l Thnsl2 Thoc7 Thop1 Thpo Thra Thrb Thsd7a Thsd7b Tiam2 Ticam2 Tifa Timcc Timm10 Timm50 Timp2 Tinagl1 Tirap Tjp3
Tlcd1 Tlcd2 Tlcd3a Tlcd4 Tle1 Tle2 Tle3 Tle4 Tle6 Tlk2 Tll1 Tln1 Tlnrd1 Tlx2 Tlx3 Tm2d2 Tm2d3 Tm6sf1 Tm7sf3 Tm9sf1 Tm9sf3 Tmbim1 Tmbim4 Tmc6 Tmc8
Tmcc1 Tmcc2 Tmcc3 Tmco1 Tmco4 Tmed2 Tmed3 Tmeff1 Tmeff2 Tmem106b Tmem107 Tmem11 Tmem116 Tmem120a Tmem121b Tmem126a Tmem126b Tmem128 Tmem129 Tmem131l Tmem132b Tmem132c Tmem132d Tmem132e Tmem135
Tmem138 Tmem145 Tmem150c Tmem151a Tmem163 Tmem165 Tmem171 Tmem175 Tmem178 Tmem178b Tmem179b Tmem184b Tmem185b Tmem191 Tmem198 Tmem198b Tmem200b Tmem229a Tmem229b Tmem233 Tmem258 Tmem267 Tmem268 Tmem271rt Tmem275
Tmem37 Tmem38a Tmem42 Tmem44 Tmem50b Tmem51 Tmem59l Tmem60 Tmem62 Tmem63a Tmem63b Tmem63c Tmem65 Tmem74b Tmem80 Tmem8b Tmem9 Tmem91 Tmem94 Tmem97 Tmem9b Tmf1 Tmie Tmod1 Tmprss2
Tmtc1 Tmtc2 Tmtc4 Tmx2 Tnfaip1 Tnfaip2 Tnfaip3 Tnfaip8l1 Tnfrsf10b Tnfrsf13c Tnfrsf1a Tnfsf9 Tnik Tnk2 Tnrc6c Tns1 Tns3 Tob1 Tob2 Tom1l1 Tomm22 Tomm6 Top2b Top6bl Tor2a
Tox Tox2 Tox3 Tpbg Tpm1 Tpm2 Tpm3 Tpmt Tpra1 Tprg1l Tprkb Tprn Tpst1 Tpt1 Trabd Trabd2b Tradd Traf3 Trak2 Trank1 Trappc10 Trappc14 Trappc2b Trappc6a Trf
Trhde Trib1 Trib3 Trim14 Trim2 Trim26 Trim36 Trim41 Trim44 Trim47 Trim50 Trim56 Trim59 Trim67 Trim7 Trim8 Trim9 Trio Trip6 Trmt2a Trmt44 Trmt5 Trmt9b Trmu Trnau1ap
Trnp1 Trnt1 Trp53i11 Trp53i13 Trp53inp2 Trp53rka Trp53rkb Trp73 Trpc4 Trpm2 Trpm4 Trpm8 Trps1 Trpv2 Trpv4 Tsc2 Tsc22d1 Tsc22d2 Tsen15 Tsen34 Tsen54 Tshr Tshz1 Tshz2 Tsku
Tsnaxip1 Tspan17 Tspan18 Tspan2 Tspan4 Tspan5 Tspan9 Tspoap1 Tsr1 Tsr3 Tssk3 Tssk6 Ttc14 Ttc16 Ttc19 Ttc22 Ttc3 Ttc33 Ttc34 Ttc39a Ttc39d Ttc41 Ttc7 Tti1 Ttyh2
Tuba1a Tuba1b Tuba4a Tuba8 Tubb3 Tubd1 Tubgcp3 Tubgcp4 Tulp1 Tulp4 Tunar Tusc1 Tut4 Twist1 Txn1 Txndc11 Txndc16 Txndc17 Txndc5 Txndc9 Txnrd1 Txnrd2 Tymp Tyro3 Tzmp1
Uap1l1 Uba6 Ubald1 Ubash3b Ubb Ubc Ube2d1 Ube2e1 Ube2e2 Ube2j1 Ube2k Ube2l6 Ube2o Ube2q1 Ube2q2 Ube2ql1 Ube2r2 Ube2v2 Ube2z Ube3b Ubl3 Ubqln1 Ubr2 Ubr7 Ubtd2
Ubxn2a Ubxn8 Uchl1 Uck2 Uckl1 Ucp1 Ucp2 Ufd1 Ufsp1 Ugdh Uggt2 Ugp2 Ugt8a Uhmk1 Uhrf2 Ulbp1 Ulk2 Unc13d Unc45b Unc5a Unc5c Unc5d Unc79 Ung Unk
Unkl Upf1 Upp1 Upp2 Uqcc2 Uqcc4 Uqcc6 Uqcrh Urb2 Uros Usb1 Usp1 Usp13 Usp15 Usp16 Usp2 Usp29 Usp3 Usp34 Usp35 Usp36 Usp42 Usp43 Usp46 Usp47
Usp48 Usp49 Usp5 Usp53 Usp6nl Ust Utp14b Uxs1 Vamp4 Vamp5 Vangl1 Vangl2 Vapa Vars1 Vars2 Vash2 Vasn Vasp Vav2 Vax1 Vax2 Vcan Vcl Vcpip1 Vcpkmt
Vdac1 Vdac2 Vegfa Vegfb Vegfc Vezf1 Vezt Vgf Vgll2 Vgll4 Vhl Vim Vipas39 Vipr1 Vma12 Vma22 Vmac Vopp1 Vps13a Vps16 Vps18 Vps35 Vps37a Vps4b Vps9d1
Vrtn Vsig10 Vsnl1 Vstm2a Vstm2b Vstm5 Vwa2 Vwa5b2 Vwc2 Wac Wapl Wbp4 Wdfy3 Wdpcp Wdr3 Wdr54 Wdr55 Wdr77 Wdr81 Wdr82 Wdr83 Wdr83os Wdr86 Wdr90 Wdr93
Wee1 Wfdc2 Wfdc3 Wfikkn2 Whr1 Whrn Wipf1 Wls Wnk1 Wnk2 Wnk4 Wnt1 Wnt10b Wnt11 Wnt2 Wnt2b Wnt3 Wnt3a Wnt4 Wnt5a Wnt5b Wnt6 Wnt7a Wnt7b Wnt9a
Wrap73 Wrn Wscd1 Wscd2 Wtap Wwc2 Wwox Wwtr1 Xbp1 Xkr4 Xkr7 Xndc1 Xntrpc Xpo1 Xrcc3 Xrcc6 Yaf2 Ybx2 Ybx3 Yes1 Yipf6 Yjefn3 Yme1l1 Yrdc Ywhah
Ywhaz Zap70 Zar1 Zbed3 Zbtb16 Zbtb18 Zbtb25 Zbtb35 Zbtb38 Zbtb4 Zbtb41 Zbtb42 Zbtb46 Zbtb47 Zbtb48 Zbtb49 Zbtb7a Zbtb7b Zbtb7c Zbtb8a Zbtb8b Zc2hc1c Zc3h12c Zc3h15 Zc3h4
Zc3h7a Zc3hav1 Zcchc14 Zcchc24 Zcchc7 Zdbf2 Zdhhc14 Zdhhc17 Zdhhc2 Zdhhc21 Zdhhc23 Zdhhc24 Zdhhc4 Zdhhc5 Zeb1 Zeb2 Zfand4 Zfc3h1 Zfhx2 Zfhx3 Zfp119b Zfp12 Zfp141 Zfp169 Zfp174
Zfp236 Zfp248 Zfp276 Zfp277 Zfp28 Zfp286 Zfp3 Zfp326 Zfp334 Zfp346 Zfp354b Zfp354c Zfp362 Zfp365 Zfp36l1 Zfp385b Zfp385c Zfp395 Zfp398 Zfp41 Zfp410 Zfp423 Zfp459 Zfp462 Zfp467
Zfp503 Zfp516 Zfp526 Zfp532 Zfp536 Zfp566 Zfp568 Zfp57 Zfp592 Zfp61 Zfp612 Zfp62 Zfp622 Zfp623 Zfp629 Zfp637 Zfp64 Zfp641 Zfp646 Zfp65 Zfp652 Zfp663 Zfp664 Zfp668 Zfp688
Zfp691 Zfp697 Zfp703 Zfp710 Zfp740 Zfp763 Zfp768 Zfp771 Zfp800 Zfp804a Zfp81 Zfp82 Zfp821 Zfp830 Zfp879 Zfp9 Zfp949 Zfp974 Zfp984 Zfp988 Zfp995 Zfr Zfyve21 Zfyve9 Zhx1
Zhx2 Zic4 Zim1 Zkscan6 Zkscan8 Zmat4 Zmiz1 Zmym5 Zmynd11 Zmynd12 Zmynd15 Zmynd19 Znhit1 Znrf1 Znrf2 Znrf3 Zpbp2 Zrsr2-ps1 Zscan2 Zscan22 Zscan29 Zswim2 Zswim3 Zswim5 Zswim6
Zswim7 Zyx Zzef1
